ZNF613 (zinc finger protein 613)
Homo sapiens, ChEA3 tissue library, other lower GI

Content: genes co-expressed with the factor in samples of this tissue

Co-expressed genes (300):
ZNF223, WDR89, MOSMO, ZNF564, ANKRD18EP, ZFP3, TLCD4-RWDD3, SLC38A9, MFAP3, PGGT1B, ZNF256, RNF2, TRNT1, TMF1, ZNF107, ZNF615, ZNF41, RAB11FIP2, LNX1, MIER3, ZNF470, ZNF184, RP11-366M4.11, ZNF649, G2E3,
CBR4, TAS2R20, ZNF699, SNX16, ZNF624, PP2D1, ROCK1, TMEM260, TAF1A, ZNF614, ALG10B, TRIM23, ZNF569, CCSAP, STK31, CREB1, AGGF1, PDE6C, CCNT1, ADO, PFN1P2, ZNF721, CTD-2062F14.2, DNAJB14, RP11-255H23.2,
INTS2, ZNF17, ANKRD6, ZNF140, HYCC2, C2orf69, HDX, ZNF845, ZNF137P, RBAK, UBE2Q2, RP11-814E24.3, ZNF702P, B4GALT6, SLC22A16, JKAMP, CTC-493P15.2, ZNF879, AC008914.1, TMEM167A, IFT70A, TRIQK, ZNF92, NAA16, RNF14,
ZNF441, FAM149B1, TMEM184C, RAD50, GPR85, KANSL1L, SIRT1, PAXBP1, RP11-526D8.11, NANP, ZNF180, CCNJ, ZNF491, ZNF816-ZNF321P, TAS2R14, AACSP1, PRKAA2, ERI2, ZNF654, ZNF816, GTF3C3, MIER1, MIOS, ZNF322, RP11-64D22.1,
AL592183.1, ZNF28, KLRA1P, RP3-382I10.7, ERCC8, CHM, HNRNPU, SOCS4, MTMR7, HAUS6, GNPNAT1, WRN, ADSS2, TIAL1, HNRNPA1L2, ZNF33A, OSGEPL1, PHTF1, SUV39H2, APLF, GULP1, ATP5F1AP10, ZNF286B, SMC6, C21orf91,
ZNF468, ZNF112, ERI1, ZNF736, RAB18, POT1, ZBTB26, BLZF1, ANGEL2, TMTC3, MOB1A, ZNF823, SCRN3, ZNF354C, REST, TRMT5, ST8SIA5, PRMT3, PUS7L, CHIC1, PDIK1L, ERGIC2, LARP4, ZBTB44, CTDSPL2,
RPS6KB1, BCLAF1, FAM76B, MASP2, FASTKD2, CRYZP1, GCFC2, LL22NC03-80A10.6, MIS12, BBS10, ZDHHC20, ALG6, STAM2, GABPA, DDX6, AASDHPPT, GTF2H2C_2, RMP64, GRPEL2, SMIM13, NFYB, TANK, NPIPB9, RP11-488L18.4, CHML,
CDH12P2, LRRC40, INO80D, USP37, ZNF780B, ZNF502, ZBED5, RP11-295H24.3, OBI1, BCLAF3, TM4SF18, RBM12B, GGNBP1, CARF, RBM45, PWWP2A, MANEA, ZNF420, ZBTB33, ZBTB6, SLC25A24, THAP9, NUFIP2, RPRD1A, MAP4K3,
SCAF11, NSD3, TMED8, UTS2B, ZNF680, ZNF443, TRIM33, HTRA4, AC069282.6, ZNF44, GLCCI1, RUFY2, ZFP1, E2F5, CASD1, RANBP6, MORC3, MFSD8, JRKL, RP11-192M23.1, SEPTIN7, SUZ12, CALM2P2, BMS1P10, ETAA1,
PAQR3, EFCAB13, DPY19L4, SLC35A5, PRPF40A, BROX, TPRXL, RP11-536L3.4, WDR5B, RP3-468K18.6, ZNF75D, DCAF17, ZRANB2, ZNF709, ZFP30, PHEX, ORC2, SNRNP48, TAOK1, KTN1, SPIN4, MCM9, LDHAL6CP, ELOCP19, NXT2,
ZBTB41, ASB4, DNAJC27, GXYLT1, KLHL7, PPP4R1L, SLC68A2P, ZNF181, RBM18, CNOT7, ZBTB1, RPE, PEX3, GNPDA2, ZNF670, ZNF197, FNBP1L, MAP3K2, FKTN, NUP54, ZNRF2, SNX14, ANKEF1, SMARCAD1, ZDHHC17,
KLHL42, PCDHB12, DNA2, DENND6A, TIGD7, PRTG, PPP2R5E, DCUN1D4, ZNF549, API5, THOC1, RP13-210D15.8, EFCAB7, PAN3, ZNF24, KLHDC1, SPPL2A, ZNF780A, GTPBP10, ZNF260, RP11-153M7.3, MBTD1, AC007000.10, RP11-603J24.9, STRN
